ZC3H11C (Homo sapiens): relations recorded in curated interaction databases

ZC3H11C interacts with POLR1G (BioGRID) [PMID 34079125].